RHO GTPases activate CIT
Homo sapiens, miEAA, miRPathDB Reactome mature

microRNAs (12):
- hsa-miR-128-1-5p
- hsa-miR-128-2-5p
- hsa-miR-133a-5p
- hsa-miR-194-5p
- hsa-miR-200b-3p
- hsa-miR-223-3p
- hsa-miR-323a-3p
- hsa-miR-3936
- hsa-miR-4260
- hsa-miR-448
- hsa-miR-5572
- hsa-miR-6507-5p
